Organism: Mus musculus (genes given as human orthologs)
Source: Harmonizome dataset MPO Gene-Phenotype Associations
Set type: phenotype
Association: gene-phenotype associations from phenotyping studies of knockout mice
Measurement: association by various assays depending on phenotype

Genes (14):
- RBP2 (retinol binding protein 2)
- RBP1 (retinol binding protein 1)
- STRA6 (signaling receptor and transporter of retinol STRA6)
- LRAT (lecithin retinol acyltransferase)
- RBP7 (retinol binding protein 7)
- BCO1 (beta-carotene oxygenase 1)
- SIK3 (SIK family kinase 3)
- ABCA4 (ATP binding cassette subfamily A member 4)
- RHO (rhodopsin)
- TTR (transthyretin)
- DGAT1 (diacylglycerol O-acyltransferase 1)
- RBP4 (retinol binding protein 4)
- RDH16 (retinol dehydrogenase 16)
- ADH7 (alcohol dehydrogenase 7 (class IV), mu or sigma polypeptide)

Gene set: abnormal vitamin a level
any anomaly in the concentration of any of the vitamin A compounds, retinol, retinal (retinaldehyde) and retinoic acid; animals can not synthesize vitamin A de novo, but form it through oxidative cleavage of carotenoids supplied in the diet (Mammalian Phenotype Ontology, MP_0011232)
Link: http://www.informatics.jax.org/searches/Phat.cgi?id=MP:0011232
